Cell type: Purkinje cells, Brain
Species: Mus musculus
Database: singleCellBase
Papers: Single-cell isoform RNA sequencing characterizes isoforms in thousands of cerebellar cells | Childhood cerebellar tumours mirror conserved fetal transcriptional programs
Tissue: Brain

Markers, PMID 30320766 (3):
- Gad1 (glutamate decarboxylase 1)
- Gad2 (glutamic acid decarboxylase 2)
- Pcp4 (Purkinje cell protein 4)

Markers, PMID 31043743 (1):
Calb1

Markers, PMID 31043743 (1):
Calb1
